Gene list: GOBP_POSITIVE_REGULATION_OF_PEPTIDASE_ACTIVITY
Species: Mus musculus
Database: MSigDB 2026.2.Mm, GO biological process
Description: positive regulation of peptidase activity
Exact source: GO:0010952

Members (10):
Akirin2, Prelid1, Rcn3, Antxr1, Vsir, Sfrp2, Grn, Tank, Psenen, Prss22
